# fructokinase activity

Organism: Escherichia coli K-12
Source: Gene Ontology annotations
Aspect: molecular function
Evidence codes: IDA direct assay; IEA electronic annotation

Catalysis of the reaction: ATP + D-fructose = ADP + D-fructose 6-phosphate.

Genes annotated directly (1):
- mak (fructokinase): enables, IDA PMID:4557975; IEA

Identifier: GO:0008865
Parent terms: is a hexokinase activity
